obsolete L-amino acid metabolic process
Escherichia coli K-12, Gene Ontology annotations

OBSOLETE. The chemical reactions and pathways involving an L-amino acid.

Identifier: GO:0170033
Synonyms: L-alpha-amino acid metabolism; L-amino acid metabolism
Aspect: biological process
Evidence codes: IEA electronic annotation

Genes annotated directly (1):
- ilvA (threonine deaminase): involved in, IEA
